# CUCACUG

Organism: Homo sapiens
Source: miEAA, miRBase Seed family mature

microRNAs (1):
hsa-miR-1304-3p
